# BROMFENAC

Organism: Homo sapiens
Source: Probes & Drugs

Targets (5):
- ABCB11 (ATP binding cassette subfamily B member 11): biochemical pActivity 4.06
- ADORA1 (adenosine A1 receptor): biochemical pActivity 4.63
- LMNA (lamin A/C): biochemical pActivity 4.75
- PTGS1 (prostaglandin-endoperoxide synthase 1): inhibitor; biochemical pActivity 8.07; cellular pActivity 8.07
- PTGS2 (prostaglandin-endoperoxide synthase 2): inhibitor; biochemical pActivity 7.1; drug target
